microRNA set: thalamus development (GO:0021794)
Species: Rattus norvegicus
Database: miEAA, GO Annotations indirect mature

microRNAs (1):
- rno-miR-132-3p
